Yaba monkey tumor virus kelch-like protein
Homo sapiens, Enrichr library Virus-Host PPI P-HIPSTer 2020

Set type: human proteins that interact, or are predicted to interact, with a virus or viral protein
Resource: http://phipster.org/

Genes (209):
RHOBTB2, BTBD17, KBTBD8, EP300, CST3, ZBTB44, KLHL38, BTBD19, KLHL42, IBTK, PRKAB2, HSPA8, KLHL10, KLHL30, YWHAH, KLHDC10, KLHL13, PATZ1, TNFAIP1, KLHDC8B, KCTD4, ZBTB48, KLHL6, KLHL32, KCTD1,
YWHAB, ELAVL1, KLHL23, KLHL20, ESR1, GAN, KLHL40, GMCL2, ASB9, KLHL24, ZBTB7A, FN1, YWHAG, ZBTB1, KLHL28, SANBR, BACH2, ZBTB3, ATRN, ZBTB4, KLHL27, TP53, KLHL21, KBTBD6, SHKBP1,
HCFC2, KLHL25, KLHL4, KCTD13, KEAP1, HSPA4, KLHL31, FBXO6, ISG15, ZBTB46, KCNG2, KLHL26, ZBTB26, NACC2, BCL6, BTBD2, APP, BTBD1, ARRB2, KCNRG, VHLL, RCBTB1, ZBTB8B, KLHDC1, ZBTB8A,
RCBTB2, ZBTB22, KCNC1, BTBD9, KCTD16, SUMO1, ZBTB12, ZBTB47, KBTBD3, KBTBD11, KLHL41, KLHL11, VCPIP1, YWHAE, ZBTB11, CCL4L1, ZBTB42, KLHL5, KLHL35, SQSTM1, KLHL18, BTBD16, ZBTB34, KBTBD12, VHL,
CCL4, BTBD3, VARS1, KLHL8, BRCA1, KLHL33, RHOBTB1, ZBTB37, ZBTB17, BTBD6, HIC1, KCTD3, KCTD2, BAG3, KCNC4, LZTR1, IVNS1ABP, KLHL15, MYNN, ZBTB2, SUMO2, NACC1, KLHL14, LGALS3BP, ENC1,
KLHL3, ILF3, KLHDC3, BTBD8, ZBTB18, KLHL17, KLHL7, ABTB2, ZBTB33, ZBTB32, ZBTB25, ZBTB39, KLHL29, KLHDC4, SLX4, NEDD8, KLHL2, KBTBD13, NHLRC4, KCTD6, KLHDC8A, SFN, BCL6B, SPOP, BACH1,
UBD, KLHL9, KLHL1, GRB2, UBC, STAT3, KLHDC7B, SPOPL, ZBTB16, KCTD14, ZBTB35, ZBTB43, ZBTB24, ZBTB7B, ZBTB38, CHD4, KBTBD4, ZBTB9, PRKAB1, ZBTB41, ZBTB7C, RABEPK, CCIN, AASDHPPT, MKLN1,
HCFC1, PFAS, KBTBD7, KLHL36, KLHL34, BTBD18, KBTBD2, ZBTB40, FRMD8, RHOBTB3, ZBTB20, ZBTB6, ZBTB49, ABTB3, KCTD21, YWHAQ, SRC, BTBD7, YWHAZ, ZBTB14, KCTD8, CCL3, ZBTB5, ZBTB45, GMCL1,
KCTD19, SRPK2, KCTD10, ABTB1, ZBTB21, MEGF8, HIC2, KLHL12, KLHL22
